Aegilops speltoides: curated Gene Ontology annotations
Source: UniProt-GOA
Evidence codes: ISS sequence or structural similarity

fructan beta-(2,1)-fructosidase activity (molecular function, GO:0033948)
- 1-FEH (Fructan 1-exohydrolase): enables, ISS
